# North co-ordinate of birthplace in UK 129 raw

Organism: Homo sapiens
Source: Enrichr library UK Biobank GWAS v1
Set type: genes mapped to variants associated with a trait
Resource: https://www.ukbiobank.ac.uk/tag/gwas/

Genes (255):
ADAMTS6, ADGRL2, AIPL1, AKAP13, ALDH1A2, ALK, AMY1C, ANKRD30B, AP4S1, ARHGAP28, ARRDC4, ART5, ASAP3, ATG3, ATG7, ATP5F1B, B4GALT6, BARD1, BCAS1, BDP1, BUD13, C2CD5, CAAP1, CABP1, CACNA1A,
CCDC39, CCNG1, CDH19, CDK18, CDKN1A, CEMIP2, CFAP300, CHORDC1, CMPK2, CNTN4, CNTNAP5, COL18A1, COL1A2, CORO2B, CRACD, CRISP1, CRISP3, CRISPLD2, CSMD1, CSMD3, CTNNA2, DARS1, DCC, DIPK2A, DMRT2,
DOCK2, DPP6, DPPA4, DTNBP1, DUSP26, E2F7, EDDM3B, EGR2, EIF3E, ELOVL6, EMILIN2, EML1, ERBB4, ETFBKMT, EYA2, FAM110A, FAM110B, FAM181B, FAM47B, FAT3, FER, FERMT1, FHDC1, FIGLA, FLOT1,
FMOD, FTMT, GABRA5, GALNT13, GFM2, GGTLC1, GLRA3, GLT6D1, GP2, GPC5, GPC6, GPX6, GRIA3, GRID1, GRIN3A, GRM4, GYPC, HAAO, HFE, HLA-A, HLCS, HMHB1, HPCAL1, HS6ST1, IDS,
ILDR1, ILRUN, INAVA, INPP5A, INSIG2, IQCB1, IRX3, KCNA3, KCND3, KCNS3, KIAA0087, KIAA0319, KIF1A, KIF20B, KLHL24, KLHL6, LDOC1, LGSN, LHFPL3, LINC02694, LOXL1, LRRC74A, LRRC75A, LRRFIP1, LRTM2,
LSM4, MAN1A1, MAN1A2, MAPK14, MARVELD2, MBL2, MCM6, MCPH1, MDFIC, MDGA2, MED10, MEX3C, MICAL2, MLN, MOBP, MORC3, MTG1, MTMR9, MTPN, NCAM2, NECTIN3, NEURL1B, NFE2L3, NOTCH4, NPIPB11,
NPVF, NRG3, NRXN1, NTRK2, NTRK3, NUDT12, NUDT19, OR52E6, OSBPL3, OSR1, PARD3, PARP8, PCDH17, PDE11A, PDE8A, PERP, PLXDC2, PNPLA1, POM121L12, POSTN, POT1, POU3F4, PPARD, PPP2R2B, PRDM1,
PRDM8, PRKG1, PRMT6, PRRC2A, PSMB9, PTP4A2, PTPRC, RAB28, RAB3GAP1, RABL2A, RASSF8, RBM19, RBMS3, RGS9, RHOU, RIMBP2, RIPOR2, RNF217, RRM1, RTEL1, SARDH, SCIN, SEMA3D, SERPINA3, SERPING1,
SH3BGRL2, SIGLEC15, SLC1A3, SLC2A5, SLC38A2, SMARCA2, SMN2, SNX29, SORT1, SOX11, SPATA8, SPOPL, STK38L, STON1-GTF2A1L, SVOPL, TACR1, TAFA2, TASP1, TBCA, TBX18, TBX22, TECTB, TEK, TENM3, TENM4,
THSD7B, TLE1, TLR1, TMC3, TMEM120B, TMEM163, TMTC2, TNR, TRAPPC9, TRIB2, TRIM37, TRPM7, TRPS1, TSLIG3A, TTC7A, TULP1, UGT3A2, UNC5D, WDR72, XIRP2, XRCC4, YWHAE, ZBTB10, ZMAT3, ZMYND19,
ZNF354B, ZNF423, ZNF496, ZPLD1, ZRANB3
